GO term: fibroblast apoptotic process
Species: Homo sapiens
Database: Gene Ontology annotations
Description: Any apoptotic process in a fibroblast, a connective tissue cell which secretes an extracellular matrix rich in collagen and other macromolecules.
Identifier: GO:0044346
Parent terms: is a apoptotic process
Aspect: biological process
Evidence codes: TAS traceable author statement

Genes annotated directly (1):
- MYC (MYC proto-oncogene, bHLH transcription factor): involved in, TAS PMID:10962037
